# abnormal vertebral body morphology

Organism: Mus musculus (genes given as human orthologs)
Source: Harmonizome dataset MPO Gene-Phenotype Associations
Set type: phenotype
Association: gene-phenotype associations from phenotyping studies of knockout mice
Measurement: association by various assays depending on phenotype

any structural anomaly of the main cylindrical portion of the vertebra ventral to the vertebral canal (Mammalian Phenotype Ontology, MP_0000141)

Genes (44):
CHRD LFNG BMPER CLEC3B KIAA1217 HES7 ROR2 ACP2 PLXND1 SLC35D1 LASP1 NFIX CACNA2D2 ARHGAP1 PSEN1 NOTO FGFR3 FZD9 PTHLH TBX1 HAPLN1 NPR3 VANGL2 EIF2AK3 TBX6
FOXC1 NKX3-2 GAS1 HSPG2 MDFI COL2A1 SSBP3 NRARP COL1A1 PTH ACAN FOXC2 BMP7 MYCN SP3 GLI2 UNCX PAX1 TRAF4

Link: http://www.informatics.jax.org/searches/Phat.cgi?id=MP:0000141
